Organism: Homo sapiens
Source: Enrichr library Rummagene kinases
Set type: gene sets mined from supplementary tables of open-access papers
Resource: https://rummagene.com/

Genes (602):
HBD, ACIN1, IL17RE, ERMARD, MFSD2B, KIF9, EEFSEC, NDUFV1, LARP1B, CSDE1, MIEF2, FEZ1, ZSCAN26, STRIP2, MICA, BAIAP2, GARIN1A, DNAJC6, CDK7, ZNF804A, PLK4, SNX6, GLIPR2, PCDHGB5, RHD,
PYM1, NCR1, NELFCD, CMPK2, NOL10, RPL23, BCL10, RHCE, POU2F2, CR2, DNTTIP2, ATG16L1, TESK2, ADGRL1, KIR2DS3, PRXL2A, TYK2, BRCA1, TRIM39, NIPAL3, ESD, CAND1, WDR81, CASP8, EIF4A2,
IFI27L1, CNOT2, TYW1, CYP2D7, CLN3, DIDO1, OLFM1, FANCM, VPS45, PARP1, HSPA4L, BCL11B, CD19, KIR2DP1, ZNF786, EIF2B5, MID2, ZNF585A, CDK5RAP2, SACS, ARL6IP1, MED23, PNPLA6, RDH13, XRCC4,
JKAMP, LGALS12, POP4, IQCE, PABPC1, THOC5, APOL2, IL10, RRBP1, GYPB, KIR3DP1, DALRD3, TVP23C-CDRT4, KIR2DS1, SUGP2, FHL2, TMEM205, ATG4A, KDSR, LMNA, KIR2DL1, RBM14-RBM4, MCM3, DIAPH2, AP2M1,
MAT2B, IKZF2, POLI, RNF13, RSAD2, VEGFA, TLK2, ADGRB1, SCRIB, ATP6V1H, SP140L, MYLIP, BANP, TEKT3, EGFL8, PXMP4, WDR74, RPL34, AKR1C2, SLC2A4, VANGL1, ZSCAN5B, PTPRG, TSPO2, ANXA7,
CD200R1L, USP43, HBB, HIPK2, ATP2C1, L3MBTL3, TP53RK, ZDHHC16, ACSL6, ZNF667, U2SURP, MUTYH, MAPK9, BCAM, CLP1, PGM5, ATP2A2, S100A8, CLIP2, IL5RA, CDC40, PLD4, PHF23, BTN2A3P, CUL4B,
CBFA2T2, ZNF362, MICB, MAP4, ARHGDIA, GYPE, AATF, COX7C, MTMR10, BCAS3, CYRIB, ENTPD4, GGT6, FOXP1, INTS11, EHMT2, RAD17, PDE2A, RBBP4, FADS2, IFI44L, USP10, DDX24, HACL1, BPHL,
CLIP1, TMEM38B, CHD1L, TMTC1, VPS41, DGKK, BCL2A1, ZNF107, YIPF1, IPCEF1, DFFB, KIR2DS5, KRT72, PJA1, KCNC3, DONSON, SETD4, CTLA4, MST1, MRPL47, GPRASP2, ALPL, CDK10, DOCK9, SLC22A1,
KIR3DL2, RBM14, RAMAC, AK5, SLC9B2, SF1, HCFC1R1, TCEANC, BRAP, SAXO2, BICRA, RAB3IL1, TCAF2C, NTN4, DEK, PDE7A, TCEA1, ZNF585B, STAT6, ARMCX5-GPRASP2, SHC1, ETV3, ANKRD49, PHGDH, ISY1-RAB43,
QRICH2, DPEP3, MBD4, RALGDS, CLPB, NOMO3, ABCC5, ZNF729, VIPAS39, AKR1C1, DDX19B, ABR, RGS7, INO80E, ZNF691, TACC1, TUBGCP4, BTN2A2, GPATCH11, FAM162A, SMARCD1, HMGCL, HIPK1, SSH2, EIF3C,
PHC1, MGAM, CBLL1, FAM81A, MAN1C1, APOBEC3B, ATP11C, KARS1, PTP4A1, LENG1, SFMBT2, APOBEC3F, DAXX, USP39, NRCAM, POLL, CD2, R3HDM2, METTL23, PITPNC1, CDC16, PYGO2, ABCF1, MAGED2, CDK11A,
CCNA1, FLACC1, KIR2DL4, CACNA1F, CACNA1E, TBP, FBXW2, NAIP, SERAC1, GOLGB1, BCLAF1, HOMEZ, IFIT1, ADGRG7, CCNY, TXNIP, SH2D1A, GGA3, RNF32, DNAJC11, IFI27L2, FNTB, SBK1, CNPY2, HYOU1,
ZC4H2, NR4A1, CDK17, EFHC1, COLGALT2, FGD4, YIF1B, VSIG2, HIF1A, TIPIN, RGS6, ALMS1, WNT3, SMARCA4, STAM, PLA2G6, PDE8A, KIR2DL5B, ZMYM1, ZNF562, ALAS2, WDR1, CLIP4, BTBD8, TNFSF12,
PEX12, GRM2, DENND5B, PALM2AKAP2, NEK11, MPHOSPH9, MRE11, CCDC120, KDM8, AKR1C3, KIR2DL5A, TNIK, RPL31, ITLN1, UTP15, IMMT, SPAG6, IFI44, NMNAT3, BNIPL, TENT4B, AP4B1, ITLN2, AHSP, LTBP4,
MST1L, KIR3DL1, CTRL, SPP1, ERC1, SHPRH, DIAPH1, RPL26L1, PPARGC1B, IFI27, KRT73, CD59, PUM2, SLC4A3, RANBP2, NOMO1, AHCYL2, PARP6, STAG1, LIG3, TDP2, TMA16, LAIR2, SPATC1L, DNAAF11,
ZNF628, XPO7, TKT, UTP4, KIR2DS4, COQ8A, RELA, ISY1, MMS19, KIR3DL3, DHX36, CTC1, DMAC2, FANCD2, MEF2C, ABCC10, DCTN2, POLR3GL, TOM1L2, L3MBTL1, EZH2, BNIP1, EEIG1, RNF34, SATB2,
EIF3CL, MAPK8IP1, CYP2D6, NELL2, SP140, MYO18A, CDK5RAP3, GIPR, SMC6, ZBTB48, ENTPD6, SCARF1, PIP4K2B, RIC8A, FRMPD3, NEO1, SCAMP1, ZG16B, EXOSC2, PRRC2A, ARHGAP21, ADAM15, EIF1AD, ZNF91, MICAL3,
PIGK, HNRNPU, LCOR, ZSCAN5DP, KIR2DL3, TMEM176A, CUX1, RAP1GAP2, RSRC1, ZMYND11, NCOR1, HGF, PFDN4, LRRC56, KIR2DL2, SLC8B1, RBM33, LRCH3, ELK4, PEX10, UTP25, BCL2L13, CHURC1-FNTB, CLCN2, RNF31,
TVP23C, PIP4K2A, TIPRL, YAF2, KLRC1, SYCP2L, CUTC, ERFE, ZSCAN5A, GCA, ATOSA, LDB1, TVP23B, PABPC1L, MCU, JADE1, CD200R1, ATPAF1, GPSM1, MICOS13, DROSHA, COL6A1, ASAP1, HAPLN3, APOBEC3G,
TRIM10, CA1, TAF1C, ZNF561, SEPTIN11, H2AC21, TBC1D4, RRAGD, ANKRD16, SLBP, ORC4, TIGIT, NMRK1, IFIT1B, PANX2, CD24, STAT1, RAPGEF3, KLRC4, BRI3BP, WWC2, RHOBTB3, CAPN5, IL18BP, TUFT1,
POLR1G, NLE1, PIAS1, PLIN4, PMS2, ETNK1, BTN2A1, RNF220, CAMK2D, CTSA, RTEL1, SHOC2, ZBTB7B, CASP5, IL13RA1, CBLL2, ZNF99, RAMACL, CLSPN, EIF3F, APOL1, ZNF208, PADI2, TLR8, TRIM16,
APOBEC3D, PHLPP2, ZFX, PRPF31, YPEL3, NCAM1, STEEP1, ATG9A, GYPA, SELENON, SACK1F, PEA15, ITPRID2, FHL1, DPP8, TCAF2, SYNGAP1, ZNF266, LAIR1, TNFSF12-TNFSF13, CWC22, ELMO3, GTPBP3, DDX47, INPP4A,
NOMO2, RITA1, APOB, MADD, RNGTT, CDK11B, ZNF185, BET1, NF2, SLC4A4, HFE, ACY1, PLCB1, PPP1R21, GFM1, GAS7, PABPC3, BOP1, CMBL, RPL26, KIR3DS1, LRRC75A, AKR1C4, PDCD10, DLG4,
MPST, CLASP2, REXO4, CNN3, HDAC9, SERPINH1, ALDH3A2, TM6SF1, SUSD4, GALK2, CASP4, DLGAP5, RNF227, TYW1B, UTRN, SRGAP2, APOBEC3H, NSL1, ZSCAN5C, SLC26A8, LTBP3, NEDD1, AGAP1, TRIM16L, TXN,
SYK, KIR2DS2

Gene list: PMC10180618-41598 2023 34847 MOESM1 ESM.xlsx-romania DM-genes DMPK
Study: PMC10180618
